Relations of Saccharomyces cerevisiae RFX1 in curated interaction databases, through Pathway Commons

RFX1 interacts with SSA1 (IntAct) [PMID 16429126, 19536198]; SSA2 (IntAct) [PMID 19536198]; TAF1 (BioGRID) [PMID 16107689]; TAF6 (BioGRID) [PMID 16107689].